aorta smooth muscle tissue morphogenesis
Mus musculus, Gene Ontology annotations

The process in which the structure of the smooth muscle tissue surrounding the aorta is generated and organized. An aorta is an artery that carries blood from the heart to other parts of the body.

Identifier: GO:0060414
Parent terms: is a muscle tissue morphogenesis; part of aorta morphogenesis; part of smooth muscle tissue development
Aspect: biological process
Evidence codes: IGI genetic interaction; IMP mutant phenotype; ISO sequence orthology

Genes annotated directly (6):
- Col3a1 (collagen, type III, alpha 1): involved in, IMP PMID:21071432
- Efemp2 (epidermal growth factor-containing fibulin-like extracellular matrix protein 2): involved in, IMP PMID:26178373; IMP PMID:26711913
- Mir143 (microRNA 143): acts upstream of or within, IGI with Mir145a PMID:19816508
- Mir145a (microRNA 145a): acts upstream of or within, IGI with Mir143 PMID:19816508
- Mylk (myosin, light polypeptide kinase): involved in, ISO
- Prox1 (prospero homeobox 1): involved in, IMP PMID:19091769
